Gene list: MP_DECREASED_OSTEOCLAST_CELL_NUMBER
Species: Mus musculus
Database: MSigDB 2026.2.Mm, Mammalian Phenotype Ontology
Description: reduced number of the specialized phagocytic cells associated with the absorption and removal of the mineralized matrix of bone tissue
Exact source: MP:0004985

Members (55):
Camk4, Ctsl, Hivep3, Gab2, Rgs10, Ager, Ibsp, Msx2, Mmp2, Pmepa1, Dmp1, Mitf, Nfkb1, Selenow, Cebpb, Mir338, Esrra, Farp2, Tnfsf11, Kl, Rassf2, Tnfrsf11a, Hcst, Snx10, Gt(ROSA)26Sor,
Plcg2, Csf1, Gpr55, Cyp27b1, Pcdh7, Cemip, C3ar1, C5ar1, Ano5, Thra, Ankrd11, Col10a1, Pthlh, Nos2, Tmem64, Ccr2, Fos, Sparc, Lrp5, Ly6a, C3, Mc4r, Npy2r, Cd47, Sqstm1,
Fgfr3, Pth, Suco, Spp1, Sostdc1
